Transcription factor: EZH2 (enhancer of zeste 2 polycomb repressive complex 2 subunit) (part 1 of 4)
Species: Homo sapiens
Database: TFLink, small- and large-scale evidence

Targets (16191):
A1BG A1CF A2M A2ML1 A4GALT A4GNT AAAS AACS AADACL3 AADACL4 AADAT AAGAB AAK1 AAMDC AAMP AANAT AAR2 AARD AARS1 AARS2 AARSD1 AASDH AASS AATF ABAT
ABCA1 ABCA10 ABCA13 ABCA2 ABCA3 ABCA4 ABCA5 ABCA7 ABCA8 ABCA9 ABCB1 ABCB10 ABCB4 ABCB5 ABCB8 ABCB9 ABCC1 ABCC10 ABCC11 ABCC12 ABCC3 ABCC4 ABCC5 ABCC8 ABCC9
ABCD1 ABCD2 ABCD3 ABCD4 ABCE1 ABCF1 ABCF2 ABCF3 ABCG1 ABCG2 ABCG4 ABCG8 ABHD1 ABHD10 ABHD11 ABHD12 ABHD12B ABHD13 ABHD14A ABHD14A-ACY1 ABHD14B ABHD15 ABHD16A ABHD16B ABHD17B
ABHD17C ABHD18 ABHD3 ABHD4 ABHD5 ABHD6 ABI2 ABI3 ABI3BP ABITRAM ABL1 ABL2 ABLIM1 ABLIM2 ABLIM3 ABR ABRACL ABRAXAS1 ABRAXAS2 ABT1 ABTB1 ABTB2 ABTB3 ACAA1 ACAA2
ACACA ACACB ACAD10 ACAD11 ACAD8 ACAD9 ACADL ACADM ACADS ACADSB ACADVL ACAN ACAP1 ACAP2 ACAP3 ACAT1 ACAT2 ACBD3 ACBD4 ACBD5 ACBD6 ACCS ACCSL ACD ACE
ACER1 ACER2 ACER3 ACHE ACKR1 ACKR2 ACKR3 ACKR4 ACLY ACMSD ACO1 ACO2 ACOT11 ACOT12 ACOT13 ACOT6 ACOT7 ACOT8 ACOT9 ACOX1 ACOX2 ACOX3 ACOXL ACP1 ACP2
ACP3 ACP4 ACP5 ACP6 ACP7 ACR ACRBP ACSBG1 ACSBG2 ACSF2 ACSF3 ACSL1 ACSL3 ACSL6 ACSM1 ACSM3 ACSM4 ACSM5 ACSS1 ACSS2 ACSS3 ACTA1 ACTA2 ACTB ACTBL2
ACTC1 ACTG1 ACTG2 ACTL6A ACTL6B ACTMAP ACTN1 ACTN2 ACTN3 ACTN4 ACTR10 ACTR1A ACTR1B ACTR2 ACTR3 ACTR3B ACTR3C ACTR5 ACTR8 ACTRT2 ACTRT3 ACVR1 ACVR1B ACVR1C ACVR2A
ACVRL1 ACY1 ACY3 ACYP1 ACYP2 ADA ADA2 ADAM10 ADAM11 ADAM12 ADAM15 ADAM17 ADAM19 ADAM22 ADAM23 ADAM28 ADAM29 ADAM30 ADAM32 ADAM33 ADAM7 ADAM8 ADAM9 ADAMDEC1 ADAMTS1
ADAMTS10 ADAMTS12 ADAMTS14 ADAMTS15 ADAMTS16 ADAMTS17 ADAMTS18 ADAMTS19 ADAMTS2 ADAMTS20 ADAMTS3 ADAMTS5 ADAMTS6 ADAMTS7 ADAMTS8 ADAMTS9 ADAMTSL1 ADAMTSL2 ADAMTSL3 ADAMTSL4 ADAMTSL5 ADAP1 ADAP2 ADAR ADARB1
ADARB2 ADAT1 ADAT2 ADAT3 ADCK1 ADCK2 ADCK5 ADCY1 ADCY10 ADCY2 ADCY3 ADCY4 ADCY5 ADCY6 ADCY7 ADCY8 ADCY9 ADCYAP1 ADCYAP1R1 ADD1 ADD2 ADD3 ADGB ADGRA1 ADGRA2
ADGRA3 ADGRB1 ADGRB2 ADGRB3 ADGRD1 ADGRD2 ADGRE1 ADGRE3 ADGRF3 ADGRF4 ADGRF5 ADGRG1 ADGRG2 ADGRG5 ADGRG6 ADGRG7 ADGRL1 ADGRL2 ADGRL3 ADGRV1 ADH1B ADH5 ADH6 ADH7 ADHFE1
ADI1 ADIPOQ ADIPOR1 ADIPOR2 ADIRF ADISSP ADK ADM ADM2 ADNP ADNP2 ADO ADORA1 ADORA2A ADORA2B ADORA3 ADPGK ADPRH ADPRM ADPRS ADRA1A ADRA1B ADRA1D ADRA2A ADRA2B
ADRA2C ADRB1 ADRB2 ADRB3 ADSL ADSS1 ADSS2 ADTRP AEBP1 AEBP2 AEN AFAP1 AFAP1L1 AFAP1L2 AFDN AFF1 AFF2 AFF3 AFF4 AFG1L AFG2A AFG2B AFG3L2 AFMID AFP
AFTPH AGA AGAP1 AGAP2 AGAP3 AGBL1 AGBL2 AGBL3 AGBL4 AGBL5 AGFG1 AGFG2 AGGF1 AGK AGL AGO1 AGO2 AGO3 AGO4 AGPAT2 AGPAT3 AGPAT5 AGPS AGR2 AGRN
AGRP AGT AGTPBP1 AGTR1 AGTRAP AGXT AGXT2 AHCTF1 AHCY AHCYL1 AHCYL2 AHI1 AHNAK AHNAK2 AHR AHRR AHSA1 AHSA2P AHSG AHSP AICDA AIDA AIF1L AIFM1 AIFM2
AIFM3 AIG1 AIM2 AIMP1 AIP AIPL1 AIRE AIRIM AJAP1 AJM1 AJUBA AK1 AK2 AK3 AK4 AK5 AK6 AK7 AK8 AK9 AKAIN1 AKAP1 AKAP10 AKAP11 AKAP12
AKAP19 AKAP3 AKAP5 AKAP6 AKAP7 AKAP8 AKAP8L AKAP9 AKIP1 AKIRIN1 AKIRIN2 AKNA AKNAD1 AKR1A1 AKR1B1 AKR1B10 AKR1B15 AKR1C1 AKR1C3 AKR1D1 AKR1E2 AKR7A2 AKR7A3 AKR7L AKT1
AKT2 AKT3 ALAD ALAS1 ALAS2 ALB ALCAM ALDH16A1 ALDH18A1 ALDH1A1 ALDH1A2 ALDH1A3 ALDH1B1 ALDH1L1 ALDH1L2 ALDH2 ALDH3A1 ALDH3A2 ALDH3B2 ALDH4A1 ALDH5A1 ALDH6A1 ALDH7A1 ALDH9A1 ALDOA
ALDOB ALG1 ALG11 ALG13 ALG14 ALG1L1P ALG1L2 ALG2 ALG3 ALG5 ALG6 ALG8 ALG9 ALK ALKAL1 ALKAL2 ALKBH1 ALKBH2 ALKBH3 ALKBH4 ALKBH5 ALKBH6 ALKBH7 ALKBH8 ALLC
ALMS1 ALOX12 ALOX12B ALOX15 ALOX15B ALOX5 ALOXE3 ALPI ALPK1 ALPK2 ALPL ALPP ALS2 ALS2CL ALX1 ALX3 ALX4 ALYREF AMACR AMBP AMBRA1 AMD1 AMDHD1 AMDHD2 AMER1
AMER2 AMER3 AMFR AMH AMIGO1 AMIGO2 AMIGO3 AMMECR1 AMN AMN1 AMOTL2 AMPD1 AMPD2 AMPD3 AMPH AMY2B AMZ1 AMZ2 ANAPC1 ANAPC10 ANAPC11 ANAPC13 ANAPC16 ANAPC2 ANAPC4
ANAPC5 ANAPC7 ANG ANGEL1 ANGEL2 ANGPT1 ANGPT4 ANGPTL2 ANGPTL3 ANGPTL4 ANGPTL6 ANK1 ANK2 ANK3 ANKAR ANKDD1A ANKDD1B ANKFY1 ANKH ANKHD1 ANKHD1-EIF4EBP3 ANKIB1 ANKK1 ANKLE1 ANKLE2
ANKMY1 ANKMY2 ANKRA2 ANKRD1 ANKRD10 ANKRD11 ANKRD12 ANKRD13A ANKRD13B ANKRD13C ANKRD13C-DT ANKRD13D ANKRD16 ANKRD17 ANKRD18A ANKRD18B ANKRD2 ANKRD20A3P ANKRD20A4P ANKRD20A8P ANKRD23 ANKRD24 ANKRD26 ANKRD27 ANKRD28
ANKRD29 ANKRD30A ANKRD30B ANKRD30BL ANKRD31 ANKRD33B ANKRD34A ANKRD34B ANKRD34C ANKRD35 ANKRD36 ANKRD36B ANKRD36C ANKRD37 ANKRD39 ANKRD40 ANKRD40CL ANKRD42 ANKRD44 ANKRD45 ANKRD46 ANKRD49 ANKRD50 ANKRD52 ANKRD53
ANKRD54 ANKRD55 ANKRD6 ANKRD60 ANKRD62 ANKRD63 ANKRD7 ANKRD9 ANKS1A ANKS1B ANKS3 ANKS4B ANKS6 ANKUB1 ANKZF1 ANLN ANO1 ANO10 ANO2 ANO3 ANO4 ANO5 ANO6 ANO7 ANO8
ANO9 ANOS1 ANP32A ANP32B ANP32E ANPEP ANTKMT ANTXR1 ANTXR2 ANTXRL ANXA1 ANXA11 ANXA2 ANXA2R ANXA3 ANXA4 ANXA5 ANXA6 ANXA7 ANXA9 AOAH AOC1 AOC2 AOC3 AOPEP
AOX1 AP1AR AP1G1 AP1G2 AP1M1 AP1M2 AP1S1 AP1S2 AP1S3 AP2A1 AP2A2 AP2B1 AP2M1 AP3B1 AP3B2 AP3D1 AP3M1 AP3M2 AP3S1 AP3S2 AP4B1 AP4E1 AP4M1 AP5B1 AP5M1
AP5S1 AP5Z1 APAF1 APBA1 APBA2 APBA3 APBB1 APBB1IP APBB2 APBB3 APC APC2 APCDD1 APCDD1L APEH APELA APEX1 APH1B API5 APIP APLF APLN APLNR APLP1 APLP2
APMAP APOB APOBEC1 APOBEC3A APOBEC3G APOBEC3H APOBEC4 APOC1 APOC2 APOD APOE APOH APOL1 APOL2 APOL3 APOL6 APOLD1 APOO APOOL APP APPBP2 APPL1 APPL2 APRT APTX
AQP11 AQP12A AQP2 AQP3 AQP4 AQP5 AQP6 AQP7 AQP9 AQR AR ARAP1 ARAP2 ARAP3 ARB2A ARC AREG AREL1 ARF1 ARF3 ARF5 ARF6 ARFGAP1 ARFGAP2 ARFGEF1
ARFGEF3 ARFIP1 ARFIP2 ARFRP1 ARG2 ARGFX ARGLU1 ARHGAP1 ARHGAP10 ARHGAP11B ARHGAP12 ARHGAP15 ARHGAP18 ARHGAP19 ARHGAP20 ARHGAP21 ARHGAP22 ARHGAP23 ARHGAP24 ARHGAP25 ARHGAP26 ARHGAP27 ARHGAP28 ARHGAP29 ARHGAP30
ARHGAP31 ARHGAP32 ARHGAP36 ARHGAP39 ARHGAP4 ARHGAP40 ARHGAP42 ARHGAP44 ARHGAP45 ARHGAP5 ARHGAP6 ARHGAP8 ARHGAP9 ARHGDIA ARHGDIB ARHGDIG ARHGEF1 ARHGEF10 ARHGEF10L ARHGEF11 ARHGEF12 ARHGEF15 ARHGEF16 ARHGEF17 ARHGEF18
ARHGEF2 ARHGEF25 ARHGEF26 ARHGEF28 ARHGEF3 ARHGEF33 ARHGEF37 ARHGEF38 ARHGEF39 ARHGEF4 ARHGEF40 ARHGEF5 ARHGEF6 ARHGEF7 ARID1A ARID1B ARID2 ARID3A ARID3B ARID3C ARID4A ARID4B ARID5A ARID5B ARIH1
ARIH2 ARIH2OS ARK2C ARK2N ARL1 ARL10 ARL13B ARL14 ARL14EP ARL15 ARL2 ARL2-SNX15 ARL2BP ARL3 ARL4A ARL4C ARL4D ARL5A ARL5B ARL5C ARL6 ARL6IP1 ARL6IP4 ARL6IP5 ARL6IP6
ARL8A ARL8B ARL9 ARLN ARMC1 ARMC10 ARMC12 ARMC2 ARMC3 ARMC5 ARMC6 ARMC7 ARMC8 ARMC9 ARMCX2 ARMH1 ARMH3 ARMH4 ARMS2 ARNT ARNT2 ARPC1A ARPC2 ARPC3 ARPC4
ARPC4-TTLL3 ARPC5 ARPC5L ARPIN ARPIN-AP3S2 ARPP21 ARRB1 ARRB2 ARRDC1 ARRDC2 ARRDC3 ARRDC4 ARRDC5 ARSA ARSB ARSD ARSF ARSG ARSI ARSJ ARSK ARSL ART1 ART3 ART5
ARTN ARV1 ARVCF ARX AS3MT ASAH1 ASAH2 ASAP1 ASAP2 ASAP3 ASB1 ASB10 ASB11 ASB13 ASB14 ASB16 ASB17 ASB18 ASB2 ASB3 ASB4 ASB5 ASB6 ASB7 ASB8
ASCC2 ASCC3 ASCL1 ASCL2 ASCL4 ASCL5 ASDURF ASF1A ASF1B ASGR1 ASGR2 ASH1L ASH2L ASIC1 ASIC2 ASIC3 ASIC4 ASIP ASL ASMTL ASNS ASNSD1 ASPA ASPDH ASPG
ASPH ASPHD1 ASPHD2 ASPN ASPNAT ASPRV1 ASPSCR1 ASRGL1 ASS1 ASTE1 ASTN1 ASTN2 ASXL1 ASXL2 ASXL3 ATAD2 ATAD2B ATAD3A ATAD3B ATAD5 ATCAY ATE1 ATF1 ATF2 ATF3
ATF4 ATF6 ATF7 ATF7-NPFF ATF7IP ATG10 ATG101 ATG12 ATG13 ATG14 ATG16L1 ATG16L2 ATG2A ATG2B ATG3 ATG4B ATG4C ATG4D ATG5 ATG7 ATG9B ATIC ATL1 ATL2 ATL3
ATM ATN1 ATOH1 ATOH7 ATOH8 ATOSA ATOSB ATOX1 ATP10A ATP10D ATP11A ATP11B ATP11C ATP12A ATP13A1 ATP13A2 ATP13A3 ATP13A4 ATP13A5 ATP1A1 ATP1A2 ATP1A3 ATP1B1 ATP1B2 ATP1B3
ATP1B4 ATP23 ATP2A1 ATP2A2 ATP2A3 ATP2B1 ATP2B2 ATP2B3 ATP2B4 ATP2C1 ATP2C2 ATP4A ATP4B ATP5F1A ATP5F1B ATP5F1C ATP5F1D ATP5F1E ATP5F1EP2 ATP5IF1 ATP5MC1 ATP5MC2 ATP5MC3 ATP5ME ATP5MF
ATP5MF-PTCD1 ATP5MJ ATP5MK ATP5PB ATP5PD ATP5PF ATP5PO ATP6AP1 ATP6AP1L ATP6AP2 ATP6V0A1 ATP6V0A2 ATP6V0A4 ATP6V0B ATP6V0C ATP6V0D1 ATP6V0D2 ATP6V0E1 ATP6V0E2 ATP6V1A ATP6V1B1 ATP6V1B2 ATP6V1C1 ATP6V1C2 ATP6V1D
ATP6V1E1 ATP6V1E2 ATP6V1F ATP6V1G1 ATP6V1G2 ATP6V1G3 ATP6V1H ATP7A ATP7B ATP8A1 ATP8A2 ATP8B1 ATP8B2 ATP8B3 ATP8B4 ATP9A ATPAF1 ATPAF2 ATPSCKMT ATR ATRAID ATRIP ATRN ATRNL1 ATXN1
ATXN10 ATXN1L ATXN2 ATXN2L ATXN3L ATXN7 ATXN7L1 ATXN7L2 ATXN7L3 ATXN7L3B AUH AUNIP AUP1 AURKA AURKAIP1 AURKB AURKC AUTS2 AVEN AVL9 AVP AVPI1 AVPR1A AVPR1B AXDND1
AXIN1 AXIN2 AXL AZGP1 AZI2 AZIN1 AZIN2 AZU1 B2M B3GALNT1 B3GALNT2 B3GALT4 B3GALT5 B3GALT6 B3GAT1 B3GAT2 B3GAT3 B3GLCT B3GNT2 B3GNT3 B3GNT4 B3GNT5 B3GNT7 B3GNT9 B4GALNT1
B4GALNT2 B4GALNT3 B4GALNT4 B4GALT1 B4GALT2 B4GALT3 B4GALT4 B4GALT5 B4GALT6 B4GAT1 B9D1 B9D2 BAALC BABAM1 BABAM2 BACE1 BACE2 BACH2 BAD BAG1 BAG3 BAG4 BAG5 BAG6 BAHCC1
BAHD1 BAIAP2 BAIAP2L1 BAIAP2L2 BAIAP3 BAK1 BAMBI BANF1 BANF2 BANK1 BANP BAP1 BAP18 BARD1 BARHL1 BARHL2 BARX1 BARX2 BASP1 BATF BATF2 BATF3 BAX BAZ1A BAZ1B
BAZ2A BAZ2B BBC3 BBLN BBOF1 BBOX1 BBS1 BBS10 BBS12 BBS2 BBS4 BBS5 BBS7 BBX BCAM BCAN BCAP29 BCAP31 BCAR1 BCAR3 BCAS1 BCAS2 BCAS3 BCAS4 BCAT1
BCAT2 BCCIP BCDIN3D BCHE BCKDHA BCKDHB BCKDK BCL11A BCL11B BCL2 BCL2A1 BCL2L1 BCL2L10 BCL2L11 BCL2L12 BCL2L13 BCL2L14 BCL2L2 BCL3 BCL6 BCL6B BCL7A BCL7B BCL7C BCL9
BCL9L BCLAF1 BCO1 BCOR BCORL1 BCR BCS1L BDH1 BDKRB2 BDNF BDP1 BEAN1 BECN1 BECN2 BEGAIN BEND3 BEND4 BEND5 BEND6 BEND7 BEST1 BEST2 BEST3 BET1 BET1L
BEX2 BFAR BFSP1 BFSP2 BHLHA15 BHLHA9 BHLHE22 BHLHE23 BHLHE40 BHLHE41 BHMT BICC1 BICD1 BICDL1 BICDL2 BICRA BICRAL BID BIK BIN1 BIN3 BIRC2 BIRC3 BIRC5 BIRC6
BIRC7 BIVM BIVM-ERCC5 BKGD BLACE BLCAP BLID BLK BLM BLMH BLNK BLOC1S1 BLOC1S2 BLOC1S3 BLOC1S4 BLOC1S5 BLOC1S5-TXNDC5 BLOC1S6 BLTP1 BLTP2 BLTP3A BLVRA BLVRB BLZF1 BMAL1
BMAL2 BMERB1 BMF BMI1 BMP1 BMP2 BMP2K BMP3 BMP4 BMP5 BMP6 BMP7 BMP8A BMP8B BMPER BMPR1A BMPR1B BMPR2 BMS1 BMX BNC1 BNC2 BNIP1 BNIP2 BNIP3
BNIP3L BNIP5 BOC BOD1 BOD1L1 BOD1L2 BOK BOLA1 BOLA3 BOLL BOP1 BORA BORCS5 BORCS6 BORCS7 BORCS7-ASMT BORCS8 BPGM BPHL BPI BPIFA1 BPIFA2 BPIFA3 BPIFB1 BPIFB2
BPIFB3 BPIFB4 BPIFB6 BPIFC BPNT1 BPNT2 BPTF BRAF BRAP BRAT1 BRCA1 BRCA2 BRD1 BRD10 BRD2 BRD3 BRD4 BRD7 BRD8 BRD9 BRDT BRF1 BRF2 BRI3 BRI3BP
BRICD5 BRINP1 BRINP2 BRINP3 BRIP1 BRIX1 BRK1 BRME1 BRMS1 BRMS1L BROX BRPF1 BRPF3 BRS3 BRSK1 BRSK2 BRWD1 BRWD3 BSDC1 BSG BSN BSND BSPH1 BSPRY BST1
BST2 BSX BTAF1 BTBD1 BTBD10 BTBD17 BTBD18 BTBD19 BTBD3 BTBD6 BTBD8 BTBD9 BTC BTD BTF3 BTF3L4 BTG1 BTG2 BTG3 BTG4 BTK BTLA BTN1A1 BTN2A2 BTN3A2
BTNL2 BTNL3 BTNL8 BTNL9 BTRC BUB1 BUB1B BUB3 BUD13 BUD23 BUD31 BYSL BZW1 BZW2 C10orf143 C10orf53 C10orf55 C10orf67 C10orf71 C11orf24 C11orf40 C11orf52 C11orf65 C11orf68 C11orf71
C11orf87 C11orf96 C11orf97 C11orf98 C12orf42 C12orf43 C12orf56 C12orf57 C12orf60 C13orf42 C14orf132 C14orf180 C14orf39 C14orf93 C15orf40 C15orf61 C15orf62 C16orf46 C16orf54 C16orf78 C16orf86 C16orf95 C17orf100 C17orf107 C17orf113
C17orf58 C17orf67 C17orf75 C18orf32 C18orf54 C19orf12 C19orf25 C19orf38 C19orf44 C19orf47 C19orf48P C19orf73 C19orf81 C19orf85 C1D C1GALT1 C1GALT1C1L C1orf116 C1orf141 C1orf159 C1orf162 C1orf174 C1orf185 C1orf198 C1orf21
C1orf210 C1orf216 C1orf226 C1orf232 C1orf35 C1orf50 C1orf52 C1orf53 C1orf56 C1orf74 C1orf87 C1orf94 C1QA C1QB C1QC C1QL1 C1QL2 C1QL3 C1QL4 C1QTNF1 C1QTNF12 C1QTNF2 C1QTNF3 C1QTNF3-AMACR C1QTNF4
C1QTNF5 C1QTNF6 C1QTNF7 C1QTNF8 C1QTNF9 C1QTNF9B C1RL C1S C20orf202 C20orf203 C20orf204 C20orf96 C21orf58 C21orf91 C22orf15 C22orf23 C22orf39 C22orf42 C22orf46P C2CD2 C2CD3 C2CD4A C2CD4B C2CD4C C2CD4D
C2CD5 C2orf15 C2orf42 C2orf68 C2orf69 C2orf72 C2orf76 C2orf78 C2orf80 C2orf81 C2orf92 C3 C3AR1 C3orf22 C3orf36 C3orf38 C3orf52 C3orf62 C3orf70 C3orf80 C3orf85 C3orf86P C4BPA C4BPB C4orf17
C4orf33 C4orf36 C4orf46 C4orf50 C4orf51 C4orf54 C5AR1 C5orf15 C5orf22 C5orf24 C5orf34 C5orf47 C5orf52 C5orf63 C5orf67 C6 C6orf118 C6orf120 C6orf132 C6orf136 C6orf141 C6orf15 C6orf47 C6orf52 C6orf58
C6orf62 C6orf89 C7 C7orf25 C7orf33 C7orf57 C8A C8B C8G C8orf33 C8orf34 C8orf44 C8orf48 C8orf58 C8orf74 C8orf76 C8orf82 C8orf88 C8orf89 C9 C9orf152 C9orf40 C9orf43 C9orf50 C9orf57
C9orf72 C9orf78 C9orf85 CA1 CA10 CA11 CA12 CA13 CA14 CA2 CA3 CA4 CA6 CA7 CA8 CA9 CAAP1 CAB39 CAB39L CABCOCO1 CABIN1 CABLES1 CABLES2 CABP1 CABP2
CABP7 CABS1 CABYR CACFD1 CACHD1 CACNA1A CACNA1B CACNA1C CACNA1D CACNA1E CACNA1G CACNA1H CACNA1S CACNA2D1 CACNA2D2 CACNA2D3 CACNA2D4 CACNB1 CACNB2 CACNB3 CACNB4 CACNG1 CACNG2 CACNG3 CACNG4
CACNG5 CACNG6 CACNG7 CACNG8 CACTIN CACUL1 CAD CADM1 CADM2 CADM3 CADM4 CADPS CADPS2 CAGE1 CALB1 CALB2 CALCA CALCB CALCOCO1 CALCOCO2 CALCR CALCRL CALD1 CALHM2 CALHM3
CALHM5 CALHM6 CALM1 CALM2 CALM3 CALML3 CALN1 CALR CALR3 CALU CALY CAMK1 CAMK1D CAMK1G CAMK2A CAMK2B CAMK2D CAMK2G CAMK2N1 CAMK2N2 CAMK4 CAMKK1 CAMKK2 CAMKMT CAMKV
CAMLG CAMSAP1 CAMSAP2 CAMSAP3 CAMTA1 CAMTA2 CAND1 CAND2 CANT1 CANX CAP1 CAP2 CAPG CAPN1 CAPN10 CAPN11 CAPN12 CAPN13 CAPN14 CAPN2 CAPN5 CAPN7 CAPN8 CAPN9 CAPNS1
CAPRIN1 CAPRIN2 CAPS2 CAPSL CAPZA1 CAPZA2 CARD10 CARD11 CARD14 CARD19 CARD6 CARD8 CARF CARHSP1 CARINH CARM1 CARMIL1 CARMIL2 CARMIL3 CARNMT1 CARNS1 CARS2 CARTPT CASC3 CASK
CASKIN1 CASKIN2 CASP10 CASP14 CASP2 CASP3 CASP6 CASP7 CASP8 CASP9 CASQ1 CASQ2 CASR CASS4 CAST CASTOR1 CASTOR3P CASZ1 CAT CATIP CATSPERB CATSPERD CATSPERE CATSPERG CATSPERQ
CATSPERT CATSPERZ CAV1 CAV2 CAV3 CAVIN1 CAVIN2 CAVIN3 CBARP CBFA2T2 CBFA2T3 CBFB CBLB CBLC CBLIF CBLL1 CBLN1 CBLN2 CBLN3 CBLN4 CBR1 CBR3 CBR4 CBX1 CBX2
CBX3 CBX4 CBX5 CBX6 CBX7 CBX8 CBY1 CBY2 CC2D1A CC2D1B CC2D2A CC2D2B CCAR1 CCAR2 CCBE1 CCDC102A CCDC102B CCDC106 CCDC107 CCDC110 CCDC112 CCDC116 CCDC117 CCDC12 CCDC121
CCDC122 CCDC124 CCDC125 CCDC126 CCDC127 CCDC13 CCDC134 CCDC136 CCDC137 CCDC138 CCDC14 CCDC140 CCDC141 CCDC142 CCDC144NL CCDC148 CCDC149 CCDC15 CCDC150 CCDC152 CCDC154 CCDC157 CCDC158 CCDC160 CCDC163
CCDC166 CCDC167 CCDC169 CCDC170 CCDC171 CCDC172 CCDC174 CCDC175 CCDC177 CCDC178 CCDC18 CCDC180 CCDC181 CCDC182 CCDC183 CCDC184 CCDC185 CCDC186 CCDC187 CCDC188 CCDC190 CCDC191 CCDC192 CCDC194 CCDC198
CCDC24 CCDC25 CCDC27 CCDC28A CCDC28A-AS1 CCDC3 CCDC30 CCDC32 CCDC33 CCDC34 CCDC38 CCDC39 CCDC40 CCDC42 CCDC43 CCDC50 CCDC51 CCDC57 CCDC59 CCDC6 CCDC60 CCDC61 CCDC62 CCDC63 CCDC66
CCDC68 CCDC69 CCDC7 CCDC71 CCDC71L CCDC73 CCDC74A CCDC74B CCDC77 CCDC78 CCDC8 CCDC80 CCDC82 CCDC83 CCDC85A CCDC85B CCDC85C CCDC86 CCDC87 CCDC88A CCDC88B CCDC88C CCDC89 CCDC90B CCDC91
CCDC92 CCDC93 CCDC97 CCDC9B CCER2 CCHCR1 CCK CCKAR CCKBR CCL1 CCL11 CCL14 CCL15 CCL16 CCL18 CCL2 CCL20 CCL22 CCL23 CCL24 CCL26 CCL27 CCL28 CCL3 CCL3L1
CCL4 CCL4L1 CCM2L CCN1 CCN2 CCN3 CCN4 CCN5 CCN6 CCNA1 CCNA2 CCNB1 CCNB1IP1 CCNC CCND1 CCND2 CCND3 CCNE1 CCNE2 CCNF CCNG1 CCNG2 CCNI CCNI2 CCNJ
CCNJL CCNK CCNL1 CCNL2 CCNO CCNP CCNQ CCNT2 CCNY CCNYL1 CCPG1 CCR10 CCR2 CCR3 CCR4 CCR5 CCR6 CCR7 CCR8 CCR9 CCS CCSAP CCSER1 CCT3 CCT4
CCT5 CCT6A CCT6B CCT7 CCT8 CCZ1B CD101 CD109 CD151 CD163 CD163L1 CD164 CD164L2 CD177 CD180 CD19 CD1A CD1B CD1C CD1D CD1E CD2 CD200 CD200R1 CD200R1L
CD207 CD209 CD22 CD24 CD244 CD247 CD248 CD27 CD274 CD276 CD28 CD2AP CD2BP2 CD300A CD300C CD300E CD300H CD300LB CD300LD CD300LF CD300LG CD302 CD320 CD33 CD34
CD36 CD37 CD38 CD3E CD40 CD44 CD46 CD47 CD48 CD5 CD52 CD53 CD55 CD58 CD59 CD6 CD63 CD68 CD7 CD70 CD72 CD74 CD80 CD81 CD82
CD83 CD84 CD86 CD8A CD8B2 CD9 CD96 CD99 CD99L2 CDA CDADC1 CDC123 CDC14A CDC14B CDC16 CDC20 CDC20B CDC23 CDC25A CDC25B CDC25C CDC26 CDC27 CDC34 CDC37
CDC37L1 CDC40 CDC42 CDC42BPA CDC42BPB CDC42BPG CDC42EP1 CDC42EP2 CDC42EP3 CDC42EP4 CDC42EP5 CDC42SE1 CDC45 CDC50A CDC50B CDC5L CDC6 CDC7 CDC73 CDCA2 CDCA3 CDCA4 CDCA5 CDCA7 CDCA7L
CDCA8 CDCP1 CDH1 CDH10 CDH11 CDH12 CDH13 CDH15 CDH17 CDH18 CDH2 CDH20 CDH22 CDH23 CDH24 CDH26 CDH3 CDH4 CDH6 CDH7 CDH8 CDHR1 CDHR2 CDHR3 CDHR4
CDHR5 CDIN1 CDIP1 CDIPT CDK1 CDK11A CDK12 CDK13 CDK14 CDK15 CDK16 CDK17 CDK18 CDK2 CDK2AP1 CDK2AP2 CDK3 CDK4 CDK5 CDK5R1 CDK5R2 CDK5RAP1 CDK5RAP2 CDK5RAP3 CDK6
CDK7 CDK8 CDK9 CDKL1 CDKL2 CDKL3 CDKL4 CDKL5 CDKN1A CDKN1B CDKN1C CDKN2A CDKN2AIP CDKN2B CDKN2C CDKN2D CDKN3 CDO1 CDON CDPF1 CDR2 CDR2L CDRT15L2 CDS1 CDS2
CDV3 CDX1 CDX2 CDX4 CDYL CDYL2 CEACAM1 CEACAM18 CEACAM20 CEACAM21 CEACAM3 CEACAM4 CEACAM5 CEACAM6 CEACAM7 CEACAM8 CEBPA CEBPB CEBPE CEBPG CEBPZ CEBPZOS CECR2 CELA3A CELF1
CELF2 CELF3 CELF4 CELF5 CELF6 CELSR1 CELSR2 CELSR3 CEMIP CEMIP2 CEMP1 CENATAC CENPA CENPB CENPBD1P CENPC CENPE CENPF CENPH CENPK CENPL CENPM CENPN CENPO CENPP
CENPQ CENPS CENPS-CORT CENPU CENPV CENPVL3 CENPW CEP104 CEP112 CEP120 CEP126 CEP131 CEP135 CEP15 CEP152 CEP162 CEP164 CEP170 CEP170B CEP19 CEP192 CEP250 CEP290 CEP295 CEP295NL
CEP350 CEP43 CEP44 CEP55 CEP57 CEP57L1 CEP63 CEP68 CEP70 CEP72 CEP76 CEP78 CEP83 CEP85 CEP85L CEP89 CEP95 CEPT1 CER1 CERCAM CERK CERKL CERS1 CERS2 CERS4
CERS5 CERT1 CES1 CES2 CES3 CES4A CES5A CETN1 CETN2 CETN3 CFAP100 CFAP107 CFAP119 CFAP141 CFAP144 CFAP161 CFAP184 CFAP20 CFAP206 CFAP20DC CFAP210 CFAP221 CFAP251 CFAP263 CFAP276
CFAP298 CFAP298-TCP10L CFAP299 CFAP300 CFAP36 CFAP410 CFAP418 CFAP43 CFAP44 CFAP45 CFAP46 CFAP52 CFAP53 CFAP54 CFAP57 CFAP58 CFAP61 CFAP65 CFAP68 CFAP69 CFAP70 CFAP73 CFAP74 CFAP77 CFAP90
CFAP91 CFAP92 CFAP95 CFAP96 CFAP97 CFAP97D1 CFAP97D2 CFAP99 CFB CFD CFDP1 CFH CFHR1 CFHR2 CFHR3 CFHR5 CFI CFL1 CFL2 CFLAR CFTR CGAS CGB2 CGB3 CGB7
CGGBP1 CGN CGNL1 CGREF1 CGRRF1 CH25H CHAC1 CHAC2 CHAD CHADL CHAMP1 CHAT CHCHD10 CHCHD2 CHCHD3 CHCHD4 CHCHD5 CHCHD6 CHCHD7 CHCT1 CHD1 CHD1L CHD2 CHD3 CHD4
CHD5 CHD6 CHD7 CHD8 CHD9 CHDH CHEK2 CHERP CHFR CHGA CHGB CHI3L1 CHI3L2 CHIA CHIC2 CHID1 CHIT1 CHKA CHKB CHKB-CPT1B CHL1 CHLSN CHML CHMP1A CHMP1B
CHMP2A CHMP2B CHMP3 CHMP4A CHMP4B CHMP4C CHMP5 CHMP6 CHMP7 CHN1 CHN2 CHODL CHORDC1 CHP1 CHP2 CHPF CHPF2 CHPT1 CHRAC1 CHRD CHRDL1 CHRDL2 CHRM1 CHRM2 CHRM3
CHRM4 CHRNA2 CHRNA3 CHRNA4 CHRNA5 CHRNA7 CHRNB1 CHRNB2 CHRNB4 CHRND CHST1 CHST10 CHST12 CHST13 CHST14 CHST15 CHST2 CHST3 CHST4 CHST6 CHST7 CHST8 CHST9 CHSY1 CHSY3
CHTF18 CHTF8 CHTOP CHUK CHURC1 CHURC1-FNTB CIAO1 CIAO2B CIAO3 CIAPIN1 CIART CIB1 CIB2 CIB3 CIB4 CIBAR1 CIBAR2 CIDEA CIDEB CIDEC CIITA CILK1 CILP2 CIMAP1B CIMAP1D
CIMAP3 CIMIP1 CIMIP2B CIMIP2C CIMIP4 CIMIP5 CIMIP7 CINP CIP2A CIPC CIRBP CIROP CIROZ CIRSR CISD1 CISD2 CISD3 CISH CIT CITED1 CITED2 CITED4 CIZ1 CKAP2 CKAP2L
CKAP4 CKAP5 CKB CKLF CKLF-CMTM1 CKM CKMT2 CKS1B CKS2 CLASP1 CLASP2 CLBA1 CLC CLCA2 CLCC1 CLCF1 CLCN2 CLCN3 CLCN4 CLCN6 CLCN7 CLCNKA CLCNKB CLDN1 CLDN10
CLDN11 CLDN12 CLDN14 CLDN16 CLDN18 CLDN20 CLDN23 CLDN24 CLDN3 CLDN5 CLDN6 CLDN7 CLDN8 CLDN9 CLDND1 CLDND2 CLEC11A CLEC12A CLEC14A CLEC16A CLEC1A CLEC1B CLEC20A CLEC2A CLEC2B
CLEC2D CLEC2L CLEC3A CLEC3B CLEC4A CLEC4D CLEC4F CLEC4G CLEC6A CLEC7A CLEC9A CLECL1 CLGN CLHC1 CLIC3 CLIC5 CLIC6 CLINT1 CLIP1 CLIP2 CLIP4 CLK1 CLK2 CLK3 CLK4
CLLU1 CLMB CLMN CLMP CLN3 CLN5 CLN6 CLN8 CLNK CLNS1A CLOCK CLP1 CLPB CLPS CLPSL1 CLPSL2 CLPTM1 CLPTM1L CLPX CLRN1 CLRN2 CLRN3 CLSPN CLSTN1 CLSTN2
CLSTN3 CLTA CLTB CLTC CLTCL1 CLTRN CLU CLUH CLUL1 CLVS1 CLVS2 CLXN CLYBL CMA1 CMBL CMC1 CMC2 CMC4 CMIP CMKLR1 CMKLR2 CMPK1 CMPK2 CMSS1 CMTM1
CMTM2 CMTM3 CMTM4 CMTM5 CMTM6 CMTM7 CMTM8 CMTR1 CMYA5 CNBD2 CNBP CNDP1 CNDP2 CNFN CNGA1 CNGA2 CNGA3 CNGA4 CNGB1 CNGB3 CNIH1 CNIH2 CNIH3 CNIH4 CNKSR1
CNKSR2 CNKSR3 CNMD CNN1 CNN2 CNN3 CNNM1 CNNM2 CNNM3 CNNM4 CNOT1 CNOT10 CNOT11 CNOT12 CNOT2 CNOT4 CNOT6 CNOT6L CNOT7 CNOT8 CNOT9 CNP CNPPD1 CNPY1 CNPY2
CNPY3 CNPY4 CNR1 CNRIP1 CNST CNTD1 CNTFR CNTLN CNTN1 CNTN2 CNTN3 CNTN4 CNTN5 CNTN6 CNTNAP1 CNTNAP2 CNTNAP3B CNTNAP4 CNTNAP5 CNTRL CNTROB COA1 COA3 COA4 COA5
COA6 COA7 COA8 COBL COBLL1 COCH COG1 COG2 COG3 COG4 COG5 COG6 COG7 COG8 COIL COL11A1 COL11A2 COL12A1 COL13A1 COL14A1 COL15A1 COL16A1 COL17A1 COL18A1 COL19A1
COL1A1 COL1A2 COL20A1 COL21A1 COL22A1 COL23A1 COL24A1 COL25A1 COL26A1 COL27A1 COL28A1 COL2A1 COL3A1 COL4A1 COL4A2 COL4A3 COL4A4 COL4A5 COL4A6 COL5A1 COL5A2 COL5A3 COL6A1 COL6A2 COL6A3
COL6A5 COL6A6 COL7A1 COL8A1 COL8A2 COL9A1 COL9A2 COL9A3 COLEC11 COLEC12 COLGALT1 COLGALT2 COLQ COMMD1 COMMD10 COMMD2 COMMD3 COMMD3-BMI1 COMMD5 COMMD6 COMMD7 COMMD8 COMMD9 COMP COMT
COMTD1 COP1 COPA COPB1 COPB2 COPE COPG1 COPG2 COPRS COPS2 COPS3 COPS4 COPS5 COPS6 COPS7B COPS8 COPS9 COPZ1 COPZ2 COQ10A COQ10B COQ2 COQ3 COQ4 COQ5
COQ6 COQ7 COQ8A COQ8B COQ9 CORIN CORO1A CORO1C CORO2A CORO2B CORO6 CORO7 COTL1 COX10 COX11 COX14 COX15 COX16 COX18 COX19 COX20 COX4I2 COX5B COX6A1 COX6A2
COX6B2 COX7A2L COX7C COX8A COXFA4 COXFA4L2 COXFA4L3 CP CPA1 CPA2 CPA3 CPA4 CPAMD8 CPAP CPB1 CPB2 CPD CPE CPEB1 CPEB2 CPEB3 CPEB4 CPED1 CPHXL CPLANE1
CPLANE2 CPLX1 CPLX2 CPLX3 CPLX4 CPM CPN1 CPNE2 CPNE4 CPNE5 CPNE6 CPNE7 CPNE8 CPNE9 CPOX CPQ CPS1 CPSF1 CPSF2 CPSF3 CPSF4 CPSF7 CPT1A CPT1B CPT1C
CPT2 CPTP CPVL CPXM1 CPXM2 CPZ CR1 CR1L CR2 CRABP1 CRABP2 CRACD CRACDL CRACR2A CRACR2B CRADD CRAMP1 CRAT CRB1 CRB2 CRB3 CRBN CRCT1 CREB1 CREB3
CREB3L1 CREB3L2 CREB3L3 CREB3L4 CREB5 CREBBP CREBL2 CREBRF CREBZF CREG1 CREG2 CRELD1 CRELD2 CREM CRH CRHBP CRHR1 CRHR2 CRIM1 CRIP1 CRIP2 CRIP3 CRIPAK CRIPT CRIPTO
CRISP2 CRISPLD1 CRISPLD2 CRK CRKL CRLF1 CRLF3 CRLS1 CRMP1 CRNKL1 CRNN CROCC CROCC2 CROT CRP CRPPA CRTAC1 CRTAM CRTAP CRTC1 CRTC2 CRTC3 CRX CRY1 CRY2
CRYAB CRYBA2 CRYBB2 CRYBG1 CRYBG2 CRYBG3 CRYGA CRYGB CRYGC CRYGD CRYGN CRYL1 CRYM CRYZ CRYZL1 CS CSAD CSDC2 CSDE1 CSE1L CSF1 CSF1R CSF2RA CSF2RB CSF3
CSF3R CSGALNACT1 CSGALNACT2 CSHL1 CSK CSKMT CSMD1 CSMD2 CSMD3 CSN1S1 CSN3 CSNK1A1 CSNK1A1L CSNK1D CSNK1E CSNK1G1 CSNK1G2 CSNK1G3 CSNK2A1 CSNK2A2 CSNK2A3 CSPG4 CSPG5 CSPP1 CSRNP1
CSRNP2 CSRNP3 CSRP1 CSRP2 CSRP3 CST11 CST5 CST6 CST9 CST9L CSTA CSTB CSTF1 CSTF2 CSTF2T CSTPP1 CT45A1 CT62 CTAGE1 CTBP1 CTBP2 CTBS CTC1 CTCF CTDNEP1
CTDP1 CTDSP1 CTDSP2 CTDSPL CTDSPL2 CTF1 CTH CTHRC1 CTIF CTLA4 CTNNA1 CTNNA2 CTNNA3 CTNNAL1 CTNNB1 CTNNBIP1 CTNNBL1 CTNND1 CTNND2 CTNS CTPS1 CTPS2 CTR9 CTRB1 CTRB2
CTSA CTSB CTSC CTSD CTSF CTSG CTSH CTSK CTSO CTSS CTSV CTSW CTSZ CTTN CTTNBP2 CTTNBP2NL CTU1 CTU2 CTXN1 CTXN2 CTXN3 CTXND1 CUEDC1 CUEDC2 CUL1
CUL2 CUL3 CUL4A CUL4B CUL5 CUL7 CUL9 CUX1 CUX2 CWC15 CWC22 CWC25 CWC27 CWF19L1 CWF19L2 CWH43 CX3CL1 CXADR CXCL1 CXCL10 CXCL11 CXCL12 CXCL13 CXCL14 CXCL16
CXCL2 CXCL3 CXCL6 CXCL9 CXCR1 CXCR2 CXCR4 CXCR6 CXorf38 CXXC4 CXXC5 CYB561 CYB561A3 CYB561D1 CYB561D2 CYB5A CYB5B CYB5D1 CYB5D2 CYB5R1 CYB5R2 CYB5R3 CYB5R4 CYB5R5 CYBA
CYBC1 CYBRD1 CYC1 CYCS CYFIP1 CYFIP2 CYGB CYLD CYP11A1 CYP11B1 CYP11B2 CYP19A1 CYP1A1 CYP1B1 CYP20A1 CYP24A1 CYP26A1 CYP26B1 CYP26C1 CYP27A1 CYP27B1 CYP27C1 CYP2A13 CYP2A7 CYP2E1
CYP2F1 CYP2J2 CYP2R1 CYP2S1 CYP2U1 CYP2W1 CYP39A1 CYP3A43 CYP46A1 CYP4B1 CYP4F11 CYP4F22 CYP4F3 CYP4F8 CYP4V2 CYP4X1 CYP51A1 CYP7B1 CYP8B1 CYREN CYRIA CYRIB CYS1 CYSRT1 CYSTM1
CYTH1 CYTH2 CYTH4 CYTIP CYTL1 CYYR1 CZIB D2HGDH DAAM1 DAAM2 DAB1 DAB2 DAB2IP DACH1 DACH2 DACT1 DACT2 DACT3 DAD1 DAG1 DAGLA DAGLB DALRD3 DAND5 DAO
DAOA DAP DAP3 DAPK1 DAPK2 DAPK3 DAPL1 DAPP1 DARS1 DARS2 DAW1 DAZAP1 DAZAP2 DAZL DBF4 DBF4B DBH DBI DBN1 DBNDD1 DBNDD2 DBNL DBP DBT DBX1
DBX2 DCAF1 DCAF11 DCAF12 DCAF12L1 DCAF12L2 DCAF13 DCAF15 DCAF16 DCAF17 DCAF4 DCAF5 DCAF6 DCAF7 DCAF8 DCAKD DCANP1 DCBLD1 DCBLD2 DCC DCD DCDC2 DCDC2C DCHS1 DCHS2
DCK DCLK1 DCLK2 DCLK3 DCLRE1A DCLRE1B DCLRE1C DCN DCP1A DCP1B DCP2 DCPH1 DCPS DCST1 DCST2 DCT DCTD DCTN1 DCTN2 DCTN3 DCTN4 DCTN5 DCTN6 DCTPP1 DCUN1D1
DCUN1D2 DCUN1D3 DCUN1D4 DCUN1D5 DCXR DDA1 DDAH1 DDAH2 DDB1 DDB2 DDC DDHD1 DDHD2 DDI1 DDI2 DDIAS DDIT3 DDIT4 DDIT4L DDN DDOST DDR1 DDR2 DDX1 DDX10
DDX18 DDX19A DDX19B DDX20 DDX21 DDX23 DDX24 DDX25 DDX27 DDX28 DDX31 DDX39A DDX39B DDX3X DDX4 DDX41 DDX42 DDX46 DDX47 DDX49 DDX5 DDX50 DDX51 DDX54 DDX55
DDX56 DDX59 DDX6 DDX60 DDX60L DEAF1 DECR1 DECR2 DEDD DEDD2 DEF6 DEF8 DEFA1 DEFA4 DEFA5 DEFA6 DEFB1 DEFB110 DEFB118 DEFB119 DEFB121 DEFB123 DEFB124 DEFB125 DEFB126
DEFB127 DEFB128 DEFB129 DEFB132 DEFB134 DEFB135 DEFB136 DEGS1 DEGS2 DEK DELE1 DELEC1 DEMA1 DENND10 DENND11 DENND1A DENND1B DENND1C DENND2A DENND2B DENND2C DENND2D DENND3 DENND4A DENND4B
DENND4C DENND5A DENND5B DENND6A DENND6B DENR DEPDC1 DEPDC1B DEPDC4 DEPDC5 DEPDC7 DEPTOR DERA DERL1 DERL2 DERPC DES DESI1 DESI2 DET1 DEUP1 DEXI DFFA DFFB DGAT1
DGAT2 DGAT2L6 DGCR2 DGCR6L DGCR8 DGKA DGKB DGKD DGKE DGKG DGKH DGKI DGKK DGKQ DGKZ DGLUCY DGUOK DHCR24 DHCR7 DHDDS DHDH DHFR DHFR2 DHH DHODH
DHPS DHRS11 DHRS12 DHRS13 DHRS3 DHRS7 DHRS9 DHTKD1 DHX15 DHX16 DHX29 DHX30 DHX32 DHX33 DHX34 DHX35 DHX36 DHX38 DHX40 DHX57 DHX58 DHX8 DHX9 DIABLO DIAPH1
DIAPH2 DIAPH3 DICER1 DIDO1 DIMT1 DIO1 DIO2 DIO3 DIP2A DIP2B DIP2C DIPK1A DIPK1B DIPK1C DIPK2A DIRAS1 DIRAS2 DIRAS3 DIRC1 DIS3 DIS3L DIS3L2 DISC1 DISP1 DISP2
DISP3 DIXDC1 DKC1 DKFZp313A047 DKK1 DKK2 DKK3 DKK4 DKKL1 DLAT DLC1 DLD DLEC1 DLEU1 DLEU7 DLG1 DLG2 DLG3 DLG4 DLG5 DLGAP1 DLGAP2 DLGAP3 DLGAP4 DLGAP5
DLK1 DLK2 DLL1 DLL3 DLL4 DLST DLX1 DLX2 DLX3 DLX4 DLX5 DLX6 DMAC2 DMAC2L DMAP1 DMBX1 DMC1 DMD DMGDH DMKN DMP1 DMPK DMRT1 DMRT2 DMRT3
DMRTA1 DMRTA2 DMRTC2 DMTF1 DMTN DMWD DMXL1 DMXL2 DNA2 DNAAF1 DNAAF10 DNAAF11 DNAAF19 DNAAF2 DNAAF3 DNAAF4 DNAAF5 DNAAF6 DNAAF9 DNAH1 DNAH10 DNAH10OS DNAH11 DNAH12 DNAH14
DNAH17 DNAH2 DNAH3 DNAH5 DNAH6 DNAH7 DNAH8 DNAH9 DNAI1 DNAI2 DNAI3 DNAI4 DNAI7 DNAJA1 DNAJA2 DNAJA3 DNAJA4 DNAJB1 DNAJB11 DNAJB12 DNAJB13 DNAJB14 DNAJB2 DNAJB4 DNAJB5
DNAJB6 DNAJB7 DNAJB8 DNAJB9 DNAJC1 DNAJC10 DNAJC11 DNAJC13 DNAJC14 DNAJC15 DNAJC16 DNAJC17 DNAJC18 DNAJC19 DNAJC2 DNAJC21 DNAJC22 DNAJC24 DNAJC25 DNAJC25-GNG10 DNAJC27 DNAJC3 DNAJC30 DNAJC4 DNAJC5
DNAJC5B DNAJC5G DNAJC6 DNAJC8 DNAJC9 DNAL1 DNAL4 DNALI1 DNASE1 DNASE1L2 DNASE1L3 DNASE2 DNASE2B DND1 DNER DNLZ DNM1 DNM1L DNM2 DNM3 DNMBP DNMT1 DNMT3A DNMT3B DNPEP
DNPH1 DNTT DNTTIP1 DOC2A DOC2B DOCK1 DOCK10 DOCK11 DOCK2 DOCK3 DOCK4 DOCK5 DOCK6 DOCK7 DOCK8 DOCK8-AS1 DOCK9 DOHH DOK1 DOK2 DOK4 DOK5 DOK6 DOK7 DOLK
DOLPP1 DONSON DOP1A DOP1B DORIP1 DOT1L DPCD DPEP1 DPEP2 DPF1 DPF2 DPF3 DPH1 DPH3 DPH5 DPH6 DPH7 DPM1 DPM3 DPP10 DPP3 DPP4 DPP6 DPP7 DPP8
DPP9 DPPA3 DPPA4 DPY19L1 DPY19L2 DPY19L3 DPY19L4 DPY30 DPYD DPYS DPYSL2 DPYSL3 DPYSL4 DPYSL5 DR1 DRAM1 DRAM2 DRAP1 DRAXIN DRC1 DRC10 DRC11 DRC11L DRC12 DRC2
DRC3 DRC4 DRC5 DRC7 DRC8 DRC9 DRD1 DRD2 DRD3 DRD4 DRD5 DRG1 DRG2 DRGX DROSHA DSC1 DSC2 DSC3 DSCAM DSCAML1 DSCC1 DSCR8 DSE DSG1 DSG2
DSG4 DSN1 DSP DST DSTN DSTYK DTD1 DTD2 DTHD1 DTL DTNA DTNB DTNBP1 DTWD1 DTWD2 DTX1 DTX3 DTX3L DTX4 DTYMK DUOX1 DUOX2 DUOXA1 DUOXA2 DUS1L
DUS3L DUSP1 DUSP10 DUSP11 DUSP12 DUSP14 DUSP15 DUSP16 DUSP18 DUSP19 DUSP2 DUSP22 DUSP23 DUSP26 DUSP28 DUSP3 DUSP4 DUSP5 DUSP6 DUSP7 DUSP8 DUSP9 DUT DUXA DVL1
DVL2 DVL3 DYDC1 DYDC2 DYM DYNAP DYNC1H1 DYNC1I1 DYNC1I2 DYNC1LI1 DYNC1LI2 DYNC2H1 DYNC2I1 DYNC2I2 DYNC2LI1 DYNLL1 DYNLRB1 DYNLRB2 DYNLT1 DYNLT2B DYNLT3 DYNLT5 DYRK1A DYRK1B DYRK2
DYRK3 DYRK4 DYSF DZANK1 DZIP1 DZIP1L DZIP3 E2F1 E2F2 E2F3 E2F4 E2F5 E2F6 E2F7 E2F8 E4F1 EAF1 EAF2 EAPP EARS2 EBAG9 EBF1 EBF2 EBF3 EBF4
EBI3 EBLN2 EBNA1BP2 EBP ECE1 ECE2 ECEL1 ECH1 ECHDC1 ECHDC2 ECHDC3 ECHS1 ECI1 ECI2 ECPAS ECRG4 ECSIT ECT2 ECT2L EDA EDA2R EDAR EDARADD EDC3 EDC4
EDDM3A EDDM3B EDEM1 EDEM3 EDIL3 EDN1 EDN2 EDN3 EDNRA EDNRB EDRF1 EEA1 EED EEF1A1 EEF1A2 EEF1AKMT1 EEF1AKMT2 EEF1AKMT4 EEF1AKMT4-ECE2 EEF1B2 EEF1D EEF1E1-BLOC1S5 EEF1G EEF2 EEF2K
EEFSEC EEIG1 EEIG2 EEPD1 EFCAB10 EFCAB11 EFCAB12 EFCAB13 EFCAB14 EFCAB3 EFCAB5 EFCAB6 EFCAB7 EFCAB8 EFCC1 EFEMP1 EFEMP2 EFHB EFHC1 EFHC2 EFHD1 EFHD2 EFL1 EFNA1 EFNA2
EFNA3 EFNA4 EFNA5 EFNB1 EFNB2 EFNB3 EFR3A EFR3B EFS EFTUD2 EGF EGFL6 EGFL7 EGFLAM EGFR EGLN1 EGLN2 EGLN3 EGR1 EGR2 EGR3 EGR4 EHBP1 EHBP1L1 EHD1
